# ornithine transport

Organism: Bos taurus
Source: Gene Ontology annotations
Aspect: biological process
Evidence codes: IEA electronic annotation; ISS sequence or structural similarity

The directed movement of ornithine, 2,5-diaminopentanoic acid, into, out of or within a cell, or between cells, by means of some agent such as a transporter or pore.

Genes annotated directly (3):
- SLC25A29 (solute carrier family 25 member 29): involved in, ISS; IEA
- SLC7A1 (solute carrier family 7 member 1): involved in, IEA
- SLC7A6 (solute carrier family 7 member 6): involved in, IEA

Further genes annotated to more specific terms (2):
SLC25A15, SLC7A3

Identifier: GO:0015822
Parent terms: is a amino acid transport; is a carboxylic acid transport; is a nitrogen compound transport
Child terms with annotated genes: L-ornithine transmembrane transport (4)
